PXDN
Homo sapiens, miEAA, NPInter precursor

microRNAs (4):
- hsa-mir-107
- hsa-mir-148a
- hsa-mir-148b
- hsa-mir-29c
